Transcription factor: Rela (Rela proto-oncogene, NFKB subunit) (part 2 of 4)
Species: Mus musculus
Database: TFLink, small- and large-scale evidence

Targets, continued:
Dyrk3, Dyrk4, Dzank1, Dzip1, Dzip3, E030018B13Rik, E030025P04Rik, E030030I06Rik, E130114P18Rik, E130116L18Rik, E130208F15Rik, E2f1, E2f2, E2f3, E2f4, E2f5, E2f6, E2f7, E2f8, E4f1, Eaf1, Eaf2, Eapp, Ear14, Ears2,
Ebag9, Ebf1, Ebf2, Ebf4, Ebi3, Ebna1bp2, Ebp, Ebpl, Ecd, Ece1, Ece2, Ecel1, Ech1, Echdc1, Echdc2, Echdc3, Echs1, Eci1, Eci2, Eci3, Ecm1, Ecpas, Ecscr, Ecsit, Ect2,
Eda, Edar, Edaradd, Edc3, Edc4, Edem1, Edem2, Edem3, Edf1, Edn1, Ednrb, Edrf1, Eea1, Eed, Eef1a1, Eef1akmt1, Eef1akmt2, Eef1akmt3, Eef1akmt4, Eef1b2, Eef1d, Eef1e1, Eef1g, Eef2, Eef2k,
Eef2kmt, Eefsec, Eeig1, Eeig2, Eepd1, Efcab11, Efcab12, Efcab14, Efcab3, Efcab5, Efcab7, Efcab8, Efcab9, Efcc1, Efemp2, Efhb, Efhc1, Efhd2, Efl1, Efna1, Efna3, Efna5, Efnb1, Efnb2, Efr3a,
Efr3b, Eftud2, Egf, Egfl7, Egfr, Egln1, Egln2, Egln3, Egr1, Egr2, Egr3, Egr4, Ehbp1, Ehbp1l1, Ehd1, Ehd3, Ehd4, Ehf, Ehhadh, Ehmt1, Ehmt2, Ei24, Eid1, Eid2, Eid2b,
Eif1, Eif1a, Eif1ad, Eif1ax, Eif1b, Eif2a, Eif2ak1, Eif2ak2, Eif2ak3, Eif2ak4, Eif2b1, Eif2b2, Eif2b3, Eif2b4, Eif2b5, Eif2d, Eif2s1, Eif2s2, Eif2s3x, Eif2s3y, Eif3a, Eif3b, Eif3c, Eif3d, Eif3e,
Eif3f, Eif3g, Eif3h, Eif3i, Eif3j1, Eif3j2, Eif3k, Eif3l, Eif3m, Eif4a1, Eif4a2, Eif4a3, Eif4b, Eif4e, Eif4e2, Eif4e3, Eif4ebp1, Eif4ebp2, Eif4ebp3, Eif4enif1, Eif4g1, Eif4g2, Eif4g3, Eif4h, Eif5,
Eif5a, Eif5a2, Eif5b, Eif6, Eipr1, Elac1, Elac2, Elapor1, Elapor2, Elavl1, Elavl4, Elf1, Elf2, Elf3, Elf4, Elf5, Elfn1, Elk1, Elk3, Elk4, Ell, Ell2, Ell3, Elmo1, Elmo2,
Elmo3, Elmod2, Elmod3, Eloa, Elob, Elobl, Eloc, Elof1, Elovl1, Elovl2, Elovl3, Elovl4, Elovl5, Elovl6, Elovl7, Elp1, Elp2, Elp3, Elp4, Elp5, Elp6, Emb, Emc1, Emc10, Emc2,
Emc3, Emc4, Emc6, Emc7, Emc8, Emc9, Emd, Eme1, Eme2, Emg1, Emid1, Emilin1, Emilin2, Eml1, Eml2, Eml3, Eml4, Eml5, Eml6, Emp1, Emp3, Emsy, Enah, Enc1, Endod1,
Endog, Endov, Eng, Engase, Enho, Enkd1, Enkur, Eno1, Eno2, Eno4, Enoph1, Enox2, Enpep, Enpp1, Enpp2, Enpp4, Ensa, Enthd1, Entpd1, Entpd5, Entpd6, Entpd7, Entpd8, Entr1, Entrep3,
Eny2, Eogt, Ep300, Ep400, Epas1, Epb41, Epb41l1, Epb41l2, Epb41l4b, Epb41l5, Epc1, Epc2, Epdr1, Epg5, Epha2, Epha4, Epha5, Epha7, Ephb1, Ephb2, Ephb3, Ephb4, Ephb6, Ephx1, Ephx2,
Ephx3, Epm2a, Epm2aip1, Epn1, Epn2, Epo, Epop, Eprs1, Eps15, Eps15l1, Eps8, Eps8l2, Epsti1, Eqtn, Eral1, Erap1, Erbb2, Erbb3, Erbin, Erc1, Ercc1, Ercc2, Ercc3, Ercc4, Ercc5,
Ercc6, Ercc6l, Ercc6l2, Ercc8, Ereg, Erfe, Erg28, Ergic1, Ergic2, Ergic3, Erh, Eri1, Eri2, Eri3, Erich1, Erich2, Erlec1, Erlin1, Erlin2, Erln, Ermard, Ermardl1, Ermardl2, Ermp1, Ern1,
Ero1a, Ero1b, Erp27, Erp29, Erp44, Errfi1, Esam, Esco1, Esco2, Esd, Esf1, Esm1, Espl1, Espn, Esr1, Esr2, Esrp1, Esrp2, Esrra, Ess2, Esyt1, Esyt2, Esyt3, Etaa1, Etf1,
Etfa, Etfb, Etfbkmt, Etfdh, Etfrf1, Etl4, Etnk1, Etnk2, Etnppl, Ets1, Ets2, Etv1, Etv3, Etv4, Etv5, Etv6, Eva1a, Eva1b, Eva1c, Evi2a, Evi2b, Evi5, Evi5l, Evl, Evpl,
Evx1, Ewsr1, Exd1, Exd2, Exo1, Exo5, Exoc1, Exoc2, Exoc3, Exoc3l4, Exoc4, Exoc5, Exoc6, Exoc6b, Exoc7, Exoc8, Exog, Exosc1, Exosc10, Exosc2, Exosc3, Exosc4, Exosc5, Exosc7, Exosc8,
Exosc9, Exph5, Ext1, Ext2, Extl1, Extl2, Extl3, Eya1, Eya2, Eya3, Ezh1, Ezh2, Ezr, F10, F11, F11r, F13a1, F2, F2r, F2rl2, F2rl3, F3, F5, F7, F8,
F8a, F9, F930015N05Rik, Fa2h, Faah, Faap100, Faap20, Faap24, Fabp1, Fabp12, Fabp3, Fabp4, Fabp5, Fabp7, Fabp9, Fadd, Fads1, Fads2, Fads3, Fads6, Faf1, Faf2, Fah, Fahd1, Fahd2a,
Faim, Faiml, Fam107a, Fam107b, Fam110a, Fam110b, Fam111a, Fam114a1, Fam114a2, Fam117a, Fam117b, Fam120a, Fam120b, Fam120c, Fam124a, Fam124b, Fam131a, Fam131b, Fam133b, Fam135a, Fam13a, Fam13b, Fam13c, Fam149b, Fam151b,
Fam161a, Fam161b, Fam162a, Fam162b, Fam167a, Fam167b, Fam168a, Fam168b, Fam169b, Fam171a1, Fam171a2, Fam171b, Fam174a, Fam174c, Fam185a, Fam186b, Fam187a, Fam187b, Fam193a, Fam193b, Fam199x, Fam204a, Fam20a, Fam20b, Fam20c,
Fam216a, Fam217b, Fam219a, Fam219b, Fam220a, Fam221a, Fam221b, Fam222a, Fam222b, Fam227a, Fam227b, Fam228a, Fam228b, Fam229b, Fam234a, Fam234b, Fam237b, Fam240a, Fam241a, Fam241b, Fam32a, Fam3a, Fam3b, Fam3c, Fam43a,
Fam47e, Fam50a, Fam50b, Fam53a, Fam53b, Fam53c, Fam72a, Fam76a, Fam76b, Fam78a, Fam78b, Fam89a, Fam89b, Fam8a1, Fam90a1b, Fam91a1, Fam98a, Fam98b, Fam98c, Fan1, Fanca, Fancb, Fancc, Fancd2, Fance,
Fancf, Fancg, Fanci, Fancl, Fancm, Fank1, Fap, Far1, Farp1, Farp2, Fars2, Farsa, Farsb, Fas, Fasl, Fasn, Fastk, Fastkd1, Fastkd2, Fastkd3, Fastkd5, Fat1, Fat4, Fate1, Fau,
Fbf1, Fbh1, Fbl, Fblim1, Fbln5, Fbp1, Fbp2, Fbrsl1, Fbxl12, Fbxl13, Fbxl14, Fbxl15, Fbxl17, Fbxl18, Fbxl19, Fbxl2, Fbxl20, Fbxl21, Fbxl3, Fbxl4, Fbxl5, Fbxl6, Fbxl8, Fbxl9, Fbxo10,
Fbxo11, Fbxo17, Fbxo2, Fbxo21, Fbxo22, Fbxo24, Fbxo25, Fbxo27, Fbxo28, Fbxo3, Fbxo30, Fbxo31, Fbxo32, Fbxo33, Fbxo34, Fbxo36, Fbxo38, Fbxo39, Fbxo4, Fbxo40, Fbxo42, Fbxo43, Fbxo44, Fbxo45, Fbxo46,
Fbxo47, Fbxo48, Fbxo5, Fbxo6, Fbxo7, Fbxo8, Fbxo9, Fbxw10, Fbxw11, Fbxw17, Fbxw2, Fbxw4, Fbxw5, Fbxw7, Fbxw8, Fbxw9, Fcer1g, Fcf1, Fcgr1, Fcgr2b, Fcgr3, Fcgr4, Fcgrt, Fcho1, Fcho2,
Fchsd1, Fchsd2, Fcmr, Fcna, Fcnb, Fcor, Fcrl1, Fcrl2, Fcrl5, Fcrl6, Fcrlb, Fcsk, Fdft1, Fdps, Fdx1, Fdx2, Fdxacb1, Fdxr, Fech, Fem1a, Fem1b, Fem1c, Fen1, Fer, Fer1l4,
Fer1l5, Fermt1, Fermt2, Fermt3, Ferry3, Fes, Fetub, Fez2, Fezf1, Fezf2, Ffar2, Ffar4, Fga, Fgb, Fgd2, Fgd3, Fgd4, Fgd5, Fgd6, Fgf1, Fgf11, Fgf13, Fgf15, Fgf17, Fgf18,
Fgf2, Fgf20, Fgf23, Fgf9, Fgfbp1, Fgfbp3, Fgfr1, Fgfr1op2, Fgfr2, Fgfr3, Fgfr4, Fgfrl1, Fgg, Fggy, Fgl1, Fgl2, Fgr, Fh1, Fhad1, Fhdc1, Fhip1b, Fhip2a, Fhip2b, Fhit, Fhl2,
Fhl3, Fhl4, Fhod1, Fhod3, Fibp, Ficd, Fig4, Fignl1, Filip1, Filip1l, Fip1l1, Fis1, Fitm2, Fiz1, Fkbp11, Fkbp14, Fkbp15, Fkbp1a, Fkbp1b, Fkbp2, Fkbp3, Fkbp4, Fkbp5, Fkbp7, Fkbp8,
Fkbp9, Fkbpl, Fkrp, Fktn, Flacc1, Flad1, Flcn, Fli1, Flii, Flna, Flnb, Flot1, Flot2, Flrt2, Flrt3, Flt1, Flt3, Flt3l, Flt4, Flvcr1, Flvcr2, Flywch1, Flywch2, Fmc1, Fmn1,
Fmn2, Fmnl1, Fmnl2, Fmnl3, Fmo1, Fmo5, Fmr1, Fn1, Fn3k, Fn3krp, Fnbp1, Fnbp1l, Fnbp4, Fnd3c2, Fndc1, Fndc10, Fndc11, Fndc3a, Fndc3b, Fndc3c1, Fndc4, Fndc7, Fnip1, Fnip2, Fnta,
Fntb, Focad, Folr1, Folr2, Fos, Fosb, Fosl1, Fosl2, Foxa1, Foxa2, Foxa3, Foxb2, Foxc1, Foxc2, Foxd1, Foxd2, Foxd4, Foxf1, Foxf2, Foxh1, Foxj1, Foxj2, Foxj3, Foxk1, Foxk2,
Foxm1, Foxn2, Foxn3, Foxo1, Foxo3, Foxo4, Foxo6, Foxp1, Foxp2, Foxp3, Foxp4, Foxq1, Foxred1, Foxred2, Foxs1, Fpgs, Fpgt, Fpr1, Fpr2, Fpr3, Fra10ac1, Frat1, Frat2, Frem2, Frg1,
Frg2f1, Frk, Frmd4a, Frmd4b, Frmd5, Frmd6, Frmd8, Frmpd1, Frrs1, Frs2, Frs3, Fry, Fryl, Fscn1, Fscn2, Fscn3, Fsd1l, Fsip1, Fsip2l, Fst, Fstl1, Fstl3, Fstl5, Ftdc1, Fth1,
Ftl1, Fto, Ftsj1, Ftsj3, Fubp1, Fubp3, Fuca1, Fuca2, Fundc1, Fundc2, Fuom, Furin, Fus, Fut10, Fut2, Fut2b, Fut4, Fut7, Fut8, Fuz, Fv1, Fxn, Fxr1, Fxr2, Fxyd2,
Fxyd4, Fxyd5, Fxyd6, Fxyd7, Fyb1, Fyco1, Fyn, Fyttd1, Fzd1, Fzd2, Fzd3, Fzd4, Fzd5, Fzd6, Fzd7, Fzd8, Fzd9, Fzr1, G0s2, G2e3, G3bp1, G3bp2, G430095P16Rik, G6pc1, G6pc3,
G6pdx, Gaa, Gab1, Gab2, Gab3, Gabarap, Gabarapl1, Gabarapl2, Gabbr1, Gabpa, Gabpb1, Gabpb2, Gabre, Gabrr2, Gad1, Gad2, Gadd45a, Gadd45b, Gadd45g, Gak, Gal, Galc, Gale, Galk1, Galk2,
Galm, Galns, Galnt1, Galnt10, Galnt11, Galnt12, Galnt2, Galnt3, Galnt4, Galnt6, Galnt7, Galnt9, Galntl5, Galp, Galr1, Galr3, Galt, Gamt, Gan, Ganab, Ganc, Gapdh, Gapt, Gapvd1, Gar1,
Garem1, Garin1a, Garin1b, Garin3, Garin4, Garin5a, Garnl3, Garre1, Gars1, Gart, Gas2, Gas2l1, Gas2l3, Gas6, Gas7, Gask1b, Gata1, Gata2, Gata3, Gata3os, Gata3un, Gata4, Gatad1, Gatad2a, Gatad2b,
Gatb, Gatc, Gatd1, Gatd3a, Gatm, Gba1, Gba2, Gbe1, Gbf1, Gbgt1, Gbp10, Gbp11, Gbp2, Gbp2b, Gbp4, Gbp5, Gbp6, Gbp7, Gbp8, Gbp9, Gc, Gca, Gcat, Gcc1, Gcc2,
Gcdh, Gcfc2, Gcgr, Gch1, Gchfr, Gck, Gckr, Gclc, Gclm, Gcm1, Gcn1, Gcnt1, Gcnt2, Gcnt4, Gcsh, Gda, Gdap1, Gdap1l1, Gdap2, Gde1, Gdf1, Gdf11, Gdf5, Gdf7, Gdf9,
Gdi1, Gdi2, Gdpd1, Gdpd2, Gdpd3, Gdpd5, Gdpgp1, Gem, Gemin2, Gemin4, Gemin5, Gemin6, Gemin7, Gemin8, Gen1, Get1, Get3, Get4, Gfap, Gfer, Gfi1b, Gfm1, Gfm2, Gfod1, Gfod2,
Gfpt1, Gfpt2, Gfra1, Gfra4, Gfus, Gga1, Gga2, Gga3, Ggact, Ggct, Ggcx, Ggh, Ggn, Ggnbp1, Ggnbp2, Ggps1, Ggt1, Ggt5, Ggt6, Ggt7, Ggta1, Gh, Ghdc, Ghitm, Ghr,
Ghrh, Gid4, Gid8, Gigyf1, Gigyf2, Gimap1, Gimap4, Gimap5, Gimap6, Gimap7, Gimap8, Gimap9, Gin1, Ginm1, Gins1, Gins2, Gins3, Gins4, Gipc1, Gipc2, Gipc3, Git1, Git2, Gja1, Gja4,
Gja5, Gjb2, Gjc1, Gjc2, Gjd4, Gk, Gk5, Gkap1, Gla, Glb1, Glb1l, Glcci1, Glce, Gle1, Glg1, Gli1, Glipr1, Glipr2, Glis1, Glis2, Glis3, Glmn, Glmp, Glo1, Glod4,
Glra1, Glrp1, Glrx, Glrx2, Glrx3, Glrx5, Gls, Gls2, Glt28d2, Glt6d2, Glt8d1, Glt8d2, Gltp, Gltpd2, Glud1, Glul, Glyat, Glyr1, Gm10032, Gm10135, Gm10160, Gm10190, Gm10277, Gm10300, Gm10306,
Gm10309, Gm10382, Gm10384, Gm10392, Gm10428, Gm10447, Gm10521, Gm10549, Gm10642, Gm10643, Gm10644, Gm10645, Gm10699, Gm10715, Gm10717, Gm10718, Gm10719, Gm10720, Gm10721, Gm10722, Gm10754, Gm10762, Gm10778, Gm10782, Gm10800,
Gm10837, Gm10840, Gm10842, Gm10941, Gm10961, Gm10964, Gm11042, Gm11099, Gm11110, Gm11146, Gm11168, Gm11175, Gm11541, Gm11992, Gm12185, Gm12258, Gm12353, Gm13090, Gm13274, Gm13278, Gm13283, Gm13889, Gm14137, Gm14322, Gm14325,
Gm14326, Gm14403, Gm14410, Gm14418, Gm14548, Gm15446, Gm15517, Gm1553, Gm15557, Gm16181, Gm16253, Gm17268, Gm17324, Gm17349, Gm17455, Gm17535, Gm17555, Gm17571, Gm17655, Gm17720, Gm19345, Gm19684, Gm20390, Gm20403, Gm20422,
Gm20431, Gm20441, Gm20449, Gm20458, Gm20479, Gm20489, Gm20503, Gm20517, Gm20518, Gm20521, Gm20532, Gm20537, Gm20547, Gm20604, Gm20661, Gm20662, Gm20695, Gm20696, Gm20708, Gm20715, Gm21738, Gm2174, Gm21836, Gm21954, Gm21969,
Gm21974, Gm21981, Gm21985, Gm21992, Gm26566, Gm26596, Gm266, Gm26602, Gm26620, Gm26920, Gm26938, Gm26965, Gm27021, Gm27029, Gm28036, Gm28041, Gm28042, Gm28043, Gm28044, Gm28047, Gm28051, Gm28053, Gm28305, Gm28308, Gm28539,
Gm28557, Gm28778, Gm29094, Gm29394, Gm29427, Gm29609, Gm2a, Gm3086, Gm3327, Gm3336, Gm3604, Gm3625, Gm37240, Gm37389, Gm37988, Gm42674, Gm42688, Gm42791, Gm42878, Gm42957, Gm43191, Gm43302, Gm43552, Gm43720, Gm43738,
Gm44503, Gm4707, Gm4841, Gm4861, Gm4871, Gm49342, Gm49486, Gm5111, Gm5113, Gm5127, Gm5148, Gm5150, Gm525, Gm527, Gm5431, Gm5444, Gm5447, Gm5464, Gm5468, Gm5475, Gm5617, Gm5627, Gm5916, Gm6020, Gm6034,
Gm6658, Gm6899, Gm7008, Gm8113, Gm826, Gm8369, Gm973, Gm9776, Gm9903, Gm9925, Gm9936, Gm9949, Gm9955, Gm9958, Gm9961, Gm9978, Gmcl1, Gmds, Gmeb1, Gmeb2, Gmfb, Gmfg, Gmip, Gmnn, Gmppa,
Gmppb, Gmpr, Gmpr2, Gmps, Gna11, Gna12, Gna13, Gna14, Gna15, Gnai1, Gnai2, Gnai3, Gnaq, Gnas, Gnat1, Gnat2, Gnaz, Gnb1, Gnb1l, Gnb2, Gnb3, Gnb4, Gne, Gng10, Gng11,
Gng12, Gng2, Gng4, Gng5, Gng7, Gng8, Gngt2, Gnl1, Gnl2, Gnl3, Gnl3l, Gnmt, Gnpat, Gnpda1, Gnpda2, Gnpnat1, Gnptab, Gnptg, Gnrhr, Gns, Golga1, Golga2, Golga3, Golga4, Golga5,
Golga7, Golgb1, Golim4, Golm1, Golm2, Golph3, Golph3l, Golt1b, Gon4l, Gon7, Gopc, Gorab, Gorasp1, Gorasp2, Gosr1, Gosr2, Got1, Got2, Gpaa1, Gpalpp1, Gpam, Gpank1, Gpat3, Gpat4, Gpatch1,
Gpatch11, Gpatch2, Gpatch2l, Gpatch3, Gpatch4, Gpatch8, Gpbp1, Gpbp1l1, Gpc1, Gpc2, Gpc4, Gpc5, Gpcpd1, Gpd1l, Gpd2, Gphn, Gphr, Gpi1, Gpkow, Gpld1, Gpn1, Gpn2, Gpn3, Gpnmb, Gpr107,
Gpr108, Gpr119, Gpr132, Gpr137, Gpr137b, Gpr137c, Gpr141, Gpr141b, Gpr146, Gpr155, Gpr157, Gpr160, Gpr162, Gpr171, Gpr174, Gpr176, Gpr18, Gpr180, Gpr183, Gpr19, Gpr3, Gpr31, Gpr34, Gpr35, Gpr39,
Gpr55, Gpr65, Gpr68, Gpr83, Gpr84, Gpr85, Gpr88, Gprasp1, Gprasp3, Gprc5a, Gprc5b, Gprc5c, Gprc5d, Gps1, Gps2, Gpsm1, Gpsm2, Gpsm3, Gpt, Gpt2, Gpx1, Gpx3, Gpx4, Gpx6, Gpx8,
Gramd1a, Gramd1b, Gramd1c, Gramd2a, Gramd2b, Gramd4, Grap, Grap2, Grb10, Grb14, Grb2, Grb7, Grcc10, Greb1, Greb1l, Grep1, Grhl1, Grhpr, Gria3, Grik4, Grik5, Grin1, Grin2c, Grin3b, Grina,
Gripap1, Grk2, Grk3, Grk4, Grk5, Grk6, Grm1, Grm8, Grn, Grpel1, Grpel2, Grsf1, Grtp1, Grwd1, Grxcr1, Gsap, Gsc, Gscdt, Gsdma2, Gsdmd, Gsdme, Gse1, Gsk3a, Gsk3b, Gskip,
Gsn, Gspt1, Gspt2, Gsr, Gss, Gsta2, Gsta3, Gstcd, Gstk1, Gstm1, Gstm3, Gstm4, Gstm5, Gstm6, Gstm7, Gsto1, Gsto2, Gstp1, Gstp3, Gstt1, Gstt2, Gstt3, Gstz1, Gtf2a1, Gtf2a2,
Gtf2b, Gtf2e1, Gtf2e2, Gtf2f1, Gtf2f2, Gtf2h1, Gtf2h2, Gtf2h3, Gtf2h4, Gtf2h5, Gtf2i, Gtf2ird1, Gtf2ird2, Gtf3a, Gtf3c1, Gtf3c2, Gtf3c3, Gtf3c4, Gtf3c5, Gtf3c6, Gtpbp1, Gtpbp10, Gtpbp2, Gtpbp3, Gtpbp4,
Gtpbp6, Gtpbp8, Gtse1, Guca2b, Gucd1, Gucy1b1, Gucy2e, Guf1, Guk1, Gulp1, Gusb, Gvin1, Gxylt1, Gyg1, Gypc, Gys1, Gys2, Gzf1, Gzmb, Gzmm, H13, H1f1, H1f10, H1f2, H1f3,
H1f4, H1f5, H1f8, H2-Aa, H2-Ab1, H2-D1, H2-DMa, H2-DMb1, H2-DMb2, H2-Eb1, H2-Eb2, H2-K1, H2-M2, H2-M3, H2-Ob, H2-Q10, H2-Q4, H2-Q6, H2-Q7, H2-T10, H2-T22, H2-T23, H2-T24, H2-T27, H2-T5,
H2ac1, H2ac10, H2ac11, H2ac12, H2ac13, H2ac15, H2ac18, H2ac20, H2ac21, H2ac22, H2ac23, H2ac25, H2ac4, H2ac6, H2ac7, H2ac8, H2aj, H2ax, H2az1, H2az2, H2bc12, H2bc14, H2bc18, H2bc21, H2bc22,
H2bc27, H2bc3, H2bc4, H2bc7, H2bc9, H3-3a, H3c1, H3c2, H4c1, H60b, H6pd, Haao, Habp2, Habp4, Hacd1, Hacd2, Hacd3, Hacd4, Hace1, Hacl1, Hacl2, Hadh, Hadha, Hadhb, Hagh,
Haghl, Hal, Hamp, Hand2, Hap1, Hapln2, Hapln4, Harbi1, Hars1, Hars2, Haspin, Hat1, Haus1, Haus2, Haus3, Haus4, Haus5, Haus6, Haus7, Haus8, Havcr2, Hax1, Hbb-bh1, Hbb-bs, Hbegf,
Hbp1, Hbq1a, Hbs1l, Hc, Hcar2, Hccs, Hcfc1, Hcfc1r1, Hcfc2, Hck, Hcls1, Hcn1, Hcn3, Hcst, Hdac1, Hdac10, Hdac11, Hdac4, Hdac5, Hdac6, Hdac7, Hdac8, Hdac9, Hdc, Hddc2,
Hddc3, Hdgf, Hdgfl2, Hdgfl3, Hdhd2, Hdhd3, Hdhd5, Hdlbp, Heatr1, Heatr3, Heatr5a, Heatr5b, Heatr6, Heatr9, Hebp1, Hebp2, Heca, Hectd1, Hectd2, Hectd3, Hectd4, Hecw2, Heg1, Helb, Hells,
Helq, Helz, Helz2, Hemgn, Hemk1, Hemk2, Hepacam2, Hephl1, Herc1, Herc2, Herc3, Herc4, Herc6, Herpud1, Herpud2, Hes1, Hes2, Hes5, Hes6, Hes7, Hexa, Hexb, Hexd, Hexim1, Hexim2,
Hey2, Heyl, Hfe, Hfm1, Hgd, Hgf, Hgfac, Hgh1, Hgs, Hgsnat, Hhat, Hhex, Hibadh, Hibch, Hic1, Hic2, Hid1, Hif1a, Hif1an, Hif3a, Higd1a, Higd2a, Hikeshi, Hilpda, Hinfp,
Hint1, Hint2, Hint3, Hip1, Hip1r, Hipk1, Hipk2, Hipk3, Hipk4, Hira, Hirip3, Hist1h2ap, Hivep1, Hivep2, Hivep3, Hjurp, Hk1, Hk2, Hk3, Hlcs, Hlf, Hltf, Hlx, Hmbox1, Hmbs,
Hmces, Hmcn2, Hmg20a, Hmg20b, Hmga1, Hmga2, Hmgb1, Hmgb2, Hmgb3, Hmgcl, Hmgcr, Hmgcs1, Hmgcs2, Hmgn1, Hmgn2, Hmgn3, Hmgn5, Hmgxb3, Hmgxb4, Hmmr, Hmox1, Hmox2, Hmx2, Hnf1a, Hnf1b,
Hnf4a, Hnmt, Hnrnpa0, Hnrnpa1, Hnrnpa2b1, Hnrnpa3, Hnrnpab, Hnrnpc, Hnrnpd, Hnrnpdl, Hnrnpf, Hnrnph1, Hnrnph2, Hnrnph3, Hnrnpk, Hnrnpl, Hnrnpll, Hnrnpm, Hnrnpr, Hnrnpu, Hnrnpul1, Hnrnpul2, Hoatz, Hoga1, Homer1,
Homer2, Homer3, Homez, Hook1, Hook2, Hook3, Hopx, Hormad2, Hoxa1, Hoxa11, Hoxa3, Hoxa4, Hoxa5, Hoxa7, Hoxa9, Hoxb1, Hoxb4, Hoxb5, Hoxb6, Hoxb7, Hoxb9, Hoxc10, Hoxc5, Hoxc9, Hoxd1,
Hoxd13, Hoxd3, Hoxd4, Hp, Hp1bp3, Hpca, Hpcal1, Hpcal4, Hpdl, Hpf1, Hpgd, Hpgds, Hpn, Hprt1, Hps1, Hps3, Hps4, Hps5, Hps6, Hpse, Hpx, Hr, Hras, Hrg, Hrh1,
Hrh3, Hrob, Hs1bp3, Hs2st1, Hs3st1, Hs3st3a1, Hs3st3b1, Hs3st6, Hs6st1, Hsbp1, Hscb, Hsd11b1, Hsd11b2, Hsd17b10, Hsd17b11, Hsd17b12, Hsd17b13, Hsd17b14, Hsd17b4, Hsd17b6, Hsd17b7, Hsd17b8, Hsd3b7, Hsdl1, Hsdl2,
Hsf1, Hsf2, Hsf2bp, Hsf3, Hsf4, Hsp90aa1, Hsp90ab1, Hsp90b1, Hspa13, Hspa14, Hspa1a, Hspa1b, Hspa1l, Hspa2, Hspa4, Hspa4l, Hspa5, Hspa8, Hspa9, Hspb1, Hspb6, Hspb7, Hspb8, Hspb9, Hspbap1,
Hspbp1, Hspd1, Hspe1, Hspg2, Hsph1, Htatip2, Htatsf1, Htr1f, Htr2b, Htr4, Htr5b, Htra1, Htra2, Htra4, Hunk, Hus1, Huwe1, Hvcn1, Hyal1, Hyal2, Hyal3, Hycc1, Hycc2, Hydin, Hyi,
Hykk, Hyls1, Hyou1, Hypk, Iah1, Iars1, Iars2, Iba57, Ibtk, Ica1, Ica1l, Icam1, Icam2, Icam4, Icam5, Ice1, Ice2, Icmt, Icos, Icosl, Id1, Id2, Id3, Id4, Ide,
Idh1, Idh2, Idh3a, Idh3b, Idh3g, Idi1, Idnk, Ido1, Ido2, Ids, Idua, Ier2, Ier3, Ier3ip1, Ier5, Ier5l, Iffo1, Iffo2, Ifi203, Ifi204, Ifi205, Ifi206, Ifi207, Ifi208, Ifi209,
Ifi211, Ifi213, Ifi214, Ifi27, Ifi27l2a, Ifi30, Ifi35, Ifi44, Ifi47, Ifih1, Ifit1, Ifit1bl1, Ifit1bl2, Ifit2, Ifit3, Ifit3b, Ifitm1, Ifitm10, Ifitm2, Ifitm3, Ifitm6, Ifitm7, Ifna1, Ifna14, Ifna2,
Ifna4, Ifnar1, Ifnar2, Ifnb1, Ifng, Ifngr1, Ifngr2, Ifnk, Ifnl3, Ifnlr1, Ifrd1, Ifrd2, Ift122, Ift140, Ift172, Ift20, Ift22, Ift25, Ift27, Ift38, Ift43, Ift46, Ift52, Ift54, Ift56,
Ift57, Ift70a1, Ift70a2, Ift70b, Ift74, Ift80, Ift81, Ift88, Iftap, Igbp1, Igf1, Igf1r, Igf2, Igf2bp1, Igf2bp2, Igf2bp3, Igf2r, Igfals, Igfbp1, Igfbp4, Igfbp6, Igfbpl1, Ighj1, Ighj2, Ighmbp2,
Ighv1-58, Ighv1-67, Ighv1-82, Ighv14-3, Ighv14-4, Ighv8-12, Ighv8-6, Ighv8-8, Igk, Igkc, Igkv1-135, Igkv10-94, Igkv10-95, Igkv10-96, Igkv4-74, Igsf10, Igsf11, Igsf3, Igsf6, Igsf8, Igsf9, Igtp, Iigp1, Iigp1c, Ik,
Ikbip, Ikbkb, Ikbke, Ikbkg, Ikzf2, Ikzf3, Ikzf4, Ikzf5, Il10, Il10ra, Il10rb, Il11, Il11ra1, Il12a, Il12b, Il12rb1, Il12rb2, Il13, Il13ra1, Il13ra2, Il15, Il15ra, Il16, Il17c, Il17ra,
Il17rb, Il17rc, Il17rd, Il17re, Il18bp, Il18r1, Il18rap, Il19, Il1a, Il1b, Il1f9, Il1r1, Il1r2, Il1rap, Il1rl1, Il1rl2, Il1rn, Il2, Il20rb, Il21, Il21r, Il22ra1, Il23a, Il23r, Il27,
Il27ra, Il2ra, Il2rb, Il2rg, Il31, Il33, Il36a, Il3ra, Il4, Il4i1, Il4ra, Il6, Il6ra, Il6st, Il7, Il7r, Il9, Il9r, Ildr1, Ildr2, Ilf2, Ilf3, Ilk, Ilkap, Ilrun,
Immp1l, Immp2l, Immt, Imp3, Imp4, Impa1, Impa2, Impact, Impdh1, Impdh2, Inafm1, Inafm2, Inava, Inca1, Incenp, Inf2, Ing1, Ing2, Ing3, Ing4, Ing5, Inha, Inhba, Inhbe, Inhca,
Inip, Inka1, Inka2, Ino80, Ino80b, Ino80c, Ino80d, Ino80e, Inpp1, Inpp4a, Inpp4b, Inpp5a, Inpp5b, Inpp5d, Inpp5e, Inpp5f, Inpp5k, Inppl1, Insig1, Insig2, Insl6, Insr, Insrr, Insyn1, Ints1,
Ints10, Ints11, Ints12, Ints13, Ints14, Ints2, Ints3, Ints4, Ints5, Ints6, Ints6l, Ints7, Ints8, Ints9, Intu, Invs, Ip6k1, Ip6k2, Ipcef1, Ipmk, Ipo11, Ipo13, Ipo4, Ipo5, Ipo7,
Ipo8, Ipo9, Ipp, Ippk, Iqank1, Iqcb1, Iqcc, Iqce, Iqcf1, Iqcf4, Iqcg, Iqch, Iqck, Iqgap1, Iqgap2, Iqgap3, Iqsec1, Iqsec2, Iqub, Irag1, Irag2, Irak1, Irak1bp1, Irak2, Irak3,
Irak4, Ireb2, Irf1, Irf2, Irf2bp1, Irf2bp2, Irf2bpl, Irf3, Irf4, Irf5, Irf6, Irf7, Irf8, Irf9, Irgm1, Irgm2, Irgq, Irs1, Irs2, Irx3, Isca1, Isca2, Iscu, Isg15, Isg20,
Isg20l2, Isl2, Islr2, Ism1, Ism2, Isoc1, Isoc2a, Isoc2b, Ist1, Isy1, Isyna1, Itch, Itfg1, Itfg2, Itga1, Itga2b, Itga3, Itga4, Itga5, Itga6, Itga8, Itga9, Itgal, Itgam, Itgav,
Itgax, Itgb1, Itgb1bp1, Itgb1bp2, Itgb2, Itgb2l, Itgb3, Itgb3bp, Itgb5, Itgb6, Itgb7, Itgb8, Itgbl1, Itih1, Itih3, Itih4, Itih5, Itk, Itln1, Itm2a, Itm2b, Itm2c, Itpa, Itpk1, Itpka,
Itpkb, Itpkc, Itpr1, Itpr2, Itpr3, Itprid2, Itprip, Itpripl1, Itpripl2, Itsn1, Itsn2, Ivd, Ivns1abp, Iws1, Iyd, Izumo1, Izumo1r, Izumo4, Jade1, Jade2, Jade3, Jag1, Jagn1, Jak1, Jak2,
Jak3, Jakmip1, Jaml, Jarid2, Jazf1, Jcad, Jdp2, Jhy, Jkamp, Jkampl, Jmjd1c, Jmjd4, Jmjd6, Jmjd7, Jmjd8, Jmy, Josd1, Josd2, Jph1, Jph4, Jpt1, Jpt2, Jrkl, Jtb, Jun,
Junb, Jund, Jup, Kalrn, Kank1, Kank2, Kank3, Kansl1, Kansl1l, Kansl2, Kansl3, Kantr, Kars1, Kash5, Kat14, Kat2a, Kat2b, Kat5, Kat6a, Kat6b, Kat7, Kat8, Katna1, Katnal1, Katnal2,
Katnb1, Katnbl1, Katnip, Kazald1, Kbtbd11, Kbtbd12, Kbtbd2, Kbtbd3, Kbtbd4, Kbtbd6, Kbtbd7, Kbtbd8, Kcmf1, Kcna3, Kcna7, Kcnab1, Kcnab2, Kcnab3, Kcnb1, Kcnc1, Kcnc3, Kcnd1, Kcnd3, Kcne3, Kcne4,
Kcng3, Kcnh1, Kcnh2, Kcnh3, Kcnh4, Kcnh6, Kcnip2, Kcnip3, Kcnj1, Kcnj15, Kcnj2, Kcnj8, Kcnk10, Kcnk12, Kcnk13, Kcnk5, Kcnk6, Kcnk7, Kcnmb4, Kcnn2, Kcnn3, Kcnn4, Kcnq1, Kcnq3, Kcnq5,
Kcnrg, Kcnt2, Kcnu1, Kcp, Kctd1, Kctd10, Kctd11, Kctd12, Kctd12b, Kctd13, Kctd15, Kctd17, Kctd18, Kctd19, Kctd2, Kctd20, Kctd21, Kctd3, Kctd4, Kctd5, Kctd6, Kctd7, Kctd9, Kdelr1, Kdelr2,
Kdelr3, Kdg4, Kdm1a, Kdm1b, Kdm2a, Kdm2b, Kdm3a, Kdm3b, Kdm4a, Kdm4b, Kdm4c, Kdm4d, Kdm5a, Kdm5b, Kdm5c, Kdm5d, Kdm6a, Kdm6b, Kdm7a, Kdm8, Kdr, Kdsr, Keap1, Keg1, Khdc4,
Khdrbs1, Khk, Khnyn, Khsrp, Kiaa0100, Kiaa0895, Kiaa1522, Kidins220, Kif11, Kif13a, Kif13b, Kif14, Kif15, Kif16b, Kif17, Kif18a, Kif18b, Kif19a, Kif1a, Kif1b, Kif1c, Kif20a, Kif20b, Kif21a, Kif21b,
Kif22, Kif23, Kif24, Kif26a, Kif2a, Kif2c, Kif3a, Kif3b, Kif3c, Kif4, Kif5b, Kif5c, Kif7, Kif9, Kifap3, Kifbp, Kifc1, Kifc2, Kifc3, Kifc5b, Kin, Kiss1r, Kit, Kitl, Kiz,
Klc1, Klc2, Klc3, Klc4, Klf10, Klf11, Klf13, Klf14, Klf15, Klf16, Klf2, Klf3, Klf4, Klf5, Klf7, Klf9, Klhdc1, Klhdc10, Klhdc2, Klhdc3, Klhdc4, Klhdc7a, Klhdc8a, Klhdc8b, Klhdc9,
Klhl10, Klhl11, Klhl12, Klhl15, Klhl17, Klhl18, Klhl2, Klhl20, Klhl21, Klhl22, Klhl23, Klhl24, Klhl25, Klhl26, Klhl28, Klhl3, Klhl33, Klhl35, Klhl36, Klhl38, Klhl42, Klhl6, Klhl7, Klhl8, Klhl9,
Klk10, Klk1b1, Klk1b11, Klk1b16, Klk1b4, Klk8, Klk9, Klkb1, Klra17, Klra2, Klra3, Klra5, Klrb1a, Klrb1b, Klrb1c, Klrb1f, Klrc1, Klrc2, Klrd1, Klre1, Klrg1, Klrg2, Klri2, Klrk1, Kmo,
Kmt2a, Kmt2b, Kmt2d, Kmt2e, Kmt5a, Kmt5b, Kmt5c, Kng1, Kng2, Knl1, Knop1, Knstrn, Kntc1, Kpna1, Kpna2, Kpna3, Kpna4, Kpna6, Kpna7, Kpnb1, Kptn, Krabd3, Kras, Krcc1, Kremen1,
Kremen2, Kri1, Krit1, Krr1, Krt222, Krt23, Krt8, Krt82, Krt90, Krtap12-21, Krtap4-25, Krtap5-3, Krtcap2, Ksr1, Kti12, Ktn1, Kxd1, Ky, Kyat1, Kyat3, Kynu, L1cam, L2hgdh, L3hypdh, L3mbtl1,
L3mbtl2, L3mbtl3, Lacc1, Lactb, Lactb2, Lad1, Lag3, Lage3, Lair1, Lama3, Lamb2, Lamb3, Lamc1, Lamc2, Lamc3, Lamp1, Lamp2, Lamtor1, Lamtor2, Lamtor3, Lamtor4, Lamtor5, Lancl1, Lancl2, Lancl3,
Lap3, Laptm4a, Laptm4b, Laptm5, Large1, Large2, Larp1, Larp1b, Larp4, Larp4b, Larp7, Lars1, Lars2, Las1l, Lasp1, Lat, Lat2, Lats1, Lats2, Lax1, Layn, Lbh, Lbhd1, Lbp, Lbr,
Lbx1, Lbx2, Lca5, Lca5l, Lcat, Lce1f, Lck, Lclat1, Lcmt1, Lcmt2, Lcn12, Lcn2, Lcn5, Lcn6, Lcor, Lcorl, Lcp1, Lcp2, Lctl, Ldaf1, Ldah, Ldb1, Ldha, Ldhb, Ldhc,
Ldhd, Ldlr, Ldlrad1, Ldlrad3, Ldlrad4, Ldlrap1, Leap2, Lef1, Lefty1, Lekr1, Lelp1, Lemd2, Lemd3, Leng1, Leng8, Leo1, Leprot, Leprotl1, Letm1, Letm2, Letmd1, Lfng, Lgals1, Lgals2, Lgals3,
Lgals3bp, Lgals7, Lgals8, Lgals9, Lgalsl, Lgi3, Lgi4, Lgmn, Lgr4, Lgr6, Lhfpl2, Lhfpl6, Lhfpl7, Lhpp, Lhx1, Lhx2, Lhx6, Lhx8, Lhx9, Lias, Liat1, Lif, Lifr, Lig1, Lig3,
Lig4, Lilra5, Lilra6, Lilrb4a, Lilrb4b, Lima1, Limch1, Limd1, Limd2, Lime1, Limk1, Limk2, Lims1, Lin37, Lin52, Lin54, Lin7b, Lin7c, Lin9, Lingo1, Lingo2, Lins1, Lipa, Lipc, Lipe,
Lipg, Liph, Lipk, Lipn, Lipt1, Lipt2, Litaf, Lix1, Lix1l, Llgl1, Llgl2, Llph, Lman1, Lman2, Lman2l, Lmbr1, Lmbr1l, Lmbrd1, Lmbrd2, Lmf1, Lmf2, Lmln, Lmna, Lmnb1, Lmnb2,
Lmo1, Lmo2, Lmo4, Lmo7, Lmod3, Lmtk2, Lmtk3, Lnpep, Lnpk, Lnx2, Lonp1, Lonp2, Lonrf1, Lonrf3, Lox, Loxl3, Loxl4, Lpar1, Lpar2, Lpar3, Lpar5, Lpar6, Lpcat1, Lpcat2, Lpcat3,
Lpcat4, Lpgat1, Lpin1, Lpin2, Lpin3, Lpl, Lpp, Lpxn, Lratd2, Lrba, Lrch1, Lrch3, Lrch4, Lrfn2, Lrfn4, Lrg1, Lrguk, Lrif1, Lrig1, Lrig2, Lrig3, Lrmda, Lrp1, Lrp10, Lrp11,
Lrp12, Lrp2, Lrp2bp, Lrp3, Lrp4, Lrp5, Lrp6, Lrp8, Lrpap1, Lrpprc, Lrr1, Lrrc1, Lrrc10b, Lrrc14, Lrrc14b, Lrrc18, Lrrc20, Lrrc23, Lrrc24, Lrrc25, Lrrc27, Lrrc28, Lrrc32, Lrrc34, Lrrc39,
Lrrc3c, Lrrc4, Lrrc40, Lrrc41, Lrrc42, Lrrc43, Lrrc45, Lrrc46, Lrrc47, Lrrc49, Lrrc4b, Lrrc51, Lrrc56, Lrrc57, Lrrc58, Lrrc59, Lrrc61, Lrrc63, Lrrc66, Lrrc71, Lrrc73, Lrrc74b, Lrrc75a, Lrrc8a, Lrrc8b,
Lrrc8c, Lrrc8d, Lrrcc1, Lrrd1, Lrrfip1, Lrrfip2, Lrriq3, Lrriq4, Lrrk1, Lrrk2, Lrrn4cl, Lrrtm2, Lrsam1, Lrtm2, Lrwd1, Lsg1, Lsm1, Lsm10, Lsm11, Lsm12, Lsm14a, Lsm14b, Lsm2, Lsm3, Lsm4,
Lsm5, Lsm6, Lsm7, Lsm8, Lsmem1, Lsp1, Lsr, Lss, Lst1, Lta, Lta4h, Ltb, Ltb4r1, Ltbp1, Ltbp2, Ltbr, Ltc4s, Ltf, Ltn1, LTO1, Ltv1, Luc7l, Luc7l2, Luc7l3, Lurap1,
Lurap1l, Luzp1, Luzp2, Lxn, Ly6c2, Ly6e, Ly6g2, Ly6g5b, Ly6g6c, Ly6g6d, Ly6i, Ly75, Ly9, Ly96, Lyar, Lyl1, Lyn, Lypla1, Lypla2, Lyplal1, Lyrm1, Lyrm2, Lyrm4, Lyrm7, Lyrm9,
Lyset, Lysmd1, Lysmd2, Lysmd3, Lysmd4, Lyst, Lyve1, Lyz1, Lyz2, Lyzl4, Lyzl6, Lzic, Lztfl1, Lztr1, Lzts1, Lzts2, Lzts3, M1ap, M6pr, Mab21l3, Macf1, Macir, Maco1, Macrod1, Macrod2,
Macroh2a1, Mad1l1, Mad2l1, Mad2l1bp, Mad2l2, Madcam1, Madd, Maea, Maf, Maf1, Mafa, Mafb, Maff, Mafg, Mafk, Mageb3, Maged1, Maged2, Magee1, Mageh1, Magi1, Magi2, Magi3, Magoh, Magohb,
Magt1, Maip1, Mak, Mak16, Malsu1, Malt1, Mamdc2, Mamdc4, Maml1, Maml2, Maml3, Mamld1, Mamstr, Man1a, Man1a2, Man1b1, Man1c1, Man2a1, Man2a2, Man2b1, Man2b2, Man2c1, Manba, Manbal, Manea,
Maneal, Manf, Mansc1, Maoa, Map10, Map1a, Map1lc3a, Map1lc3b, Map1s, Map2, Map2k1, Map2k2, Map2k3, Map2k4, Map2k5, Map2k6, Map2k7, Map3k1, Map3k10, Map3k11, Map3k12, Map3k14, Map3k15, Map3k2, Map3k20,
Map3k3, Map3k4, Map3k5, Map3k6, Map3k7, Map3k8, Map3k9, Map4, Map4k1, Map4k2, Map4k3, Map4k4, Map4k5, Map6, Map7, Map7d1, Map7d3, Map9, Mapda, Mapk1, Mapk11, Mapk14, Mapk1ip1, Mapk1ip1l, Mapk3,
Mapk6, Mapk7, Mapk8, Mapk8ip3, Mapk9, Mapkap1, Mapkapk2, Mapkapk3, Mapkapk5, Mapkbp1, Mapre1, Mapre2, Mapre3, Mapt, Marchf1, Marchf10, Marchf2, Marchf3, Marchf5, Marchf6, Marchf7, Marchf8, Marchf9, Marcks, Marcksl1,
Marco, Marf1, Mark2, Mark3, Mark4, Mars1, Mars2, Marveld1, Marveld2, Mas1, Maskbp3, Mast1, Mast2, Mast3, Mast4, Mastl, Mat1a, Mat2a, Mat2b, Matcap1, Matk, Matn2, Matn3, Matr3, Mau2,
Mavs, Max, Mb21d2, Mbd2, Mbd3, Mbd4, Mbd5, Mbd6, Mbip, Mbl1, Mblac1, Mblac2, Mbnl1, Mbnl2, Mbnl3, Mboat1, Mboat2, Mboat7, Mbp, Mbtd1, Mbtps1, Mbtps2, Mc1r, Mc5r, Mcam,
Mcat, Mccc1, Mccc2, Mcee, Mcemp1, Mcf2l, Mcfd2, Mcl1, Mcm10, Mcm2, Mcm3, Mcm3ap, Mcm4, Mcm6, Mcm7, Mcm8, Mcm9, Mcmbp, Mcmdc2, Mcoln1, Mcoln2, Mcoln3, Mcph1, Mcrip1, Mcrip2,
Mcrs1, Mctp1, Mctp2, Mcts1, Mcu, Mcub, Mcur1, Mdc1, Mdfi, Mdfic, Mdga1, Mdh1, Mdh1b, Mdh2, Mdk, Mdm2, Mdm4, Mdn1, Mdp1, Me1, Me2, Mea1, Meaf6, Meak7, Mecom,
Mecp2, Mecr, Med1, Med10, Med11, Med12, Med12l, Med13, Med13l, Med14, Med15, Med16, Med17, Med18, Med19, Med20, Med21, Med22, Med24, Med25, Med26, Med27, Med28, Med29, Med30,
Med31, Med4, Med6, Med7, Med8, Med9, Mef2a, Mef2b, Mef2c, Mef2d, Mefv, Megf10, Megf11, Megf6, Megf8, Megf9, Mei4, Meig1, Meiob, Meiosin, Meis1, Meis2, Meis3, Melk, Memo1,
Men1, Mepce, Mertk, Mesd, Met, Metap1, Metap1d, Metap2, Methig1, Metrn, Metrnl, Mettl1, Mettl13, Mettl14, Mettl15, Mettl16, Mettl17, Mettl18, Mettl2, Mettl21a, Mettl21e, Mettl22, Mettl23, Mettl25, Mettl25b,
Mettl26, Mettl27, Mettl28, Mettl3, Mettl4, Mettl5, Mettl6, Mettl8, Mettl9, Mex3a, Mex3b, Mex3c, Mex3d, Mfap1a, Mfap1b, Mfap3, Mfap3l, Mfap5, Mff, Mfge8, Mfhas1, Mfn1, Mfn2, Mfng, Mfsd1,
Mfsd11, Mfsd12, Mfsd2a, Mfsd2b, Mfsd6, Mfsd6l, Mfsd8, Mga, Mgam, Mgarp, Mgat1, Mgat2, Mgat3, Mgat4a, Mgat4b, Mgat4e, Mgat5, Mgl2, Mgll, Mgme1, Mgmt, Mgrn1, Mgst1, Mgst2, Mgst3,
Mia2, Mia3, Mib1, Mib2, Mical1, Mical2, Micall1, Micall2, Micos10, Micos13, Micu1, Micu2, Micu3, Mid1, Mid1ip1, Mid2, Mideas, Midn, Mief1, Mief2, Mien1, Mier1, Mier2, Mier3, Mif
